Organism: Homo sapiens
Source: MSigDB 2026.2.Hs, GO biological process

Members (19):
PMS2, KMT5B, RIF1, MLH1, TGFB1, SHLD1, HMCES, TNFSF13, SHLD3, TFRC, TNFSF4, CLCF1, PAXIP1, KMT5C, MAD2L2, TP53BP1, IL4, SHLD2, MSH2

Gene list: GOBP_POSITIVE_REGULATION_OF_ISOTYPE_SWITCHING
positive regulation of isotype switching
Exact source: GO:0045830
